GO0018345 protein palmitoylation
Mus musculus, miEAA, miRWalk GO mature

microRNAs (7):
- mmu-miR-30e-5p
- mmu-miR-34b-5p
- mmu-miR-9-5p
- mmu-miR-124-3p
- mmu-miR-425-5p
- mmu-miR-541-5p
- mmu-miR-181a-5p
